Organism: Arabidopsis thaliana
Source: Gene Ontology annotations
Aspect: cellular component
Evidence codes: IDA direct assay

Genes annotated directly (7):
- AT1G66510 (AAR2 protein family): located in, IDA PMID:36191209
- DCL1 (dicer-like 1): located in, IDA PMID:17442570
- HYL1 (dsRNA-binding domain-like superfamily protein): located in, IDA PMID:17442570
- RCF3 (RNA-binding KH domain-containing protein): located in, IDA PMID:26227967
- RS40 (arginine/serine-rich splicing factor 35): located in, IDA PMID:26227967
- RS41 (RNA-binding (RRM/RBD/RNP motifs) family protein): located in, IDA PMID:26227967
- SE (C2H2 zinc-finger protein SERRATE (SE)): located in, IDA PMID:17442570

GO term: nuclear dicing body
A small round nuclear body, measuring 0.2-0.8 microns in diameter that is diffusely distributed throughout the nucleoplasm. Several proteins known to be involved in miRNA processing have been localized to these structures. D-bodies are thought to be involved in primary-miRNA processing and/or storage/assembly of miRNA processing complexes.
Identifier: GO:0010445
Synonyms: D body
Parent terms: is a nuclear body
